# IgCAM CXADR-related subfamily

Organism: Homo sapiens
Source: HGNC gene groups

References: PMID:25300131, PMID:27871939.

Members (8):
CXADR, VSIG8, VSIG2, ESAM, CLMP, GPA33, IGSF11, VSIG1

Identifier: HGNC group 1414
Parent terms: subgroup of Ig-like cell adhesion molecule family
